preribosome, large subunit precursor
Candidozyma auris, Gene Ontology annotations

A preribosomal complex consisting of 27SA, 27SB, and/or 7S pre-rRNA, 5S rRNA, ribosomal proteins including late-associating large subunit proteins, and associated proteins; a precursor of the eukaryotic cytoplasmic large ribosomal subunit.

Identifier: GO:0030687
Parent terms: is a preribosome
Aspect: cellular component
Evidence codes: IEA electronic annotation

Genes annotated directly (1):
- B9J08_002041: part of, IEA
